Organism: Homo sapiens
Source: Harmonizome dataset GeneRIF Biological Term Annotations
Set type: biological term
Association: gene-biological term associations from literature-supported statements describing functions of genes
Measurement: association by literature curation

Genes (207):
SPINK7 CEP152 TACC3 SASS6 HRAS HIF1A MECOM CDC42 NEDD1 AURKC HOOK2 STK38 MAPK1 CHUK CCND1 MCRS1 PLEC HDAC8 EVI5 ARR3 BIRC5 LMO2 ACTR3 TUBGCP3 RINT1
MDC1 CUL1 CDC14A LRRC45 ZNF365 GEN1 AXIN1 BRAF NEDD9 RTRAF CDC14B PCM1 CKAP5 ID1 GMNN XPO1 CIP2A GOLIM4 CTNNB1 MCPH1 NDE1 TCHP NSFL1C PLK1 CLTC
NEK9 HSPA9 BRCA1 CCNE1 SUMO1 NEK2 UBXN2B USP33 CEP131 MAP2K4 SUN2 PLK3 SP1 DYRK1A XRCC3 RAN ZBTB33 SUN1 ELAVL1 TUBGCP2 PPP6C AURKA PCNT DNM2 FSD1
CSNK1D PPP1R42 OLA1 GSK3B DCTN1 MKS1 CIB1 VHL KIF13A ASPM NIN RAD21 PLAAT4 ODF2 BUB1B DYNLL1 ARRB2 GRK5 OAZ1 KIF11 ILK PTEN CCP110 XRCC2 PPP1CC
RAD51C TTK DLGAP1 DTL TERF1 DST CDK1 CEP63 ATR ESPL1 MST1 EGFR CETN2 NUP62 TMEM67 PDE4D MTA1 NEK6 GOLGA2 CEP55 CEP68 ITGB1 MYCN PCLAF NQO1
HERC2 SKP1 MTOR VEGFA CCNB1 PARD6A PDE4B VDAC3 WDR62 DAAM1 CDK2 KLF4 CPAP YY1 CLTCL1 PPP1R2 PLK4 EPB41 MAP3K11 GRK2 CEP192 KIF15 CEP72 NDEL1 CCNA1
CHEK1 CDK5 CNTRL CDK6 RASSF5 TUBG1 PKD1 CCDC141 BICD1 CEP126 AKT1 EGLN2 PKD2 ORC1 PPA1 EMD CDK5RAP2 CDKN1B NEURL4 CDC25B UXT CDK4 CDKN2A NTRK1 ROCK1
FBXW5 UBE3A TRIOBP ALMS1 BRSK1 ESR1 ACTR2 PML SCYL1 ZFYVE26 RAB7A NPM1 PRKACA HTT UTP6 CNTROB NEK7 NUMA1 CHD4 RAD51B CHD3 PPP4C DLG1 PIN1 BRCA2
TP53 DISC1 AKAP9 CCNA2 NDRG1 NBN LDLRAP1

Set: centrosome
A structure comprised of a core structure (in most organisms, a pair of centrioles) and peripheral material from which a microtubule-based structure, such as a spindle apparatus, is organized. Centrosomes occur close to the nucleus during interphase in many eukaryotic cells, though in animal cells it changes continually during the cell-division cycle. (Gene Ontology, GO_0005813)
